Phenotype: embryonic/first instar larval cuticle
Species: Drosophila melanogaster
Database: FlyBase phenotype annotations (phenotypic class, or the anatomical structure affected)
Description: Cuticle of the late embryo or first instar larva.
Identifier: FBbt:00004984
Parent terms: is a embryonic/larval cuticle

Genes whose perturbation gives this phenotype (365):
- 14-3-3epsilon: 14-3-3ε<j2B10> (maternal effect) PMID:8978055
- 14-3-3zeta: 14-3-3ζ<P1188> (germline clone) PMID:9374412
- 3R-168-17: 3R-168-17<3R-168-17> (germline clone, maternal effect)
- 3R-31-22 (3R-31-22): 3R-31-22<3R-31-22> (germline clone, maternal effect)
- 3R-40-7 (3R-40-7): 3R-40-7<3R-40-7> (germline clone, maternal effect)
- Abd-B: Abd-B<iab9-48> PMID:8555109
- abg: abg<13D> (germline clone) PMID:1551578
- Abl: Abl<4> (dorsal) PMID:11756472; Abl<4> (embryonic stage) PMID:33627133
- abo: ao<1> PMID:7498741
- Akt (Akt kinase): Akt<1> (germline clone, maternal effect) PMID:9601646
- Alas: Alas<unspecified> PMID:30926832; Alas<KG10015> (first instar larval stage) PMID:22293958; Alas<3b> (first instar larval stage) PMID:22293958
- AMPKalpha: AMPKα<D1> (maternal effect) PMID:17486097
- aop: aop<1> (dorsal) PMID:9224720; aop<e2d> (anterior, dorsal) PMID:8575295; aop<unspecified> PMID:9428420
- Apc2: Apc2<b5> (maternal effect, heat sensitive) PMID:16720878; Apc2<c9> (maternal effect, heat sensitive) PMID:16720878; Apc2<ΔS> (maternal effect, heat sensitive) PMID:16720878; 14 more
- ApepP: ApepP<EY02585> PMID:27287809; ApepP<MI01970> PMID:27287809
- aPKC: aPKC<psu417> (germline clone, maternal effect) PMID:15166158; aPKC<k06403> PMID:10995441; aPKC<psu141> (germline clone, maternal effect) PMID:15166158; 3 more
- apt (apontic): apt<09049> PMID:8978055
- arm: arm<2a9> (dorsal) PMID:2261639; arm<043A01> (maternal effect) PMID:19737741; arm<8> PMID:9187151; 25 more
- arr: arr<unspecified>; arr<2> (maternal effect) PMID:20388731
- Asx: Asx<22P4> PMID:22096074
- Atpalpha: Atpα<01164> PMID:8978055
- Axn: Axn<unspecified> PMID:12163411; Axn<S044230> PMID:12636921; Axn<S044230> PMID:21245303; 1 more
- bai: bai<1> (dorsal, germline clone) PMID:15327786
- baz: baz<4> (ventral) PMID:10995441; baz<4> PMID:12510194; baz<4> PMID:12510193; 3 more
- bcd: bcd<+t8> PMID:9118810; bcd<6> PMID:15882623; bcd<6> PMID:12368268; 2 more
- BicD: BicD<D> PMID:15077115
- bie: bie<2> PMID:2492966
- Bin1: Bin1<R7-18> (anterior, germline clone) PMID:15649476
- Blimp-1: Blimp-1<KG09531> (embryonic stage) PMID:26836303
- blp: blp<01618> PMID:8978055
- bot: bot<QI> PMID:2492966
- botv: botv<103> (germline clone, maternal effect) PMID:14998928
- bs: bs<Ebr292> PMID:14668390
- bsk: bsk<2> PMID:18547166; bsk<1> (dorsal) PMID:8946916; bsk<1> (dorsal) PMID:14588244; 8 more
- Btk: Btk<k00206> PMID:11014822
- btz: btz<2> PMID:11481346
- bun: bun<00255> PMID:8978055
- cact: cact<16> (dorsal, maternal effect) PMID:2492966; cact<13> (dorsal, maternal effect) PMID:2492966; cact<E10> PMID:9025065; 4 more
- cass: cass<E44> (dorsal) PMID:9755209
- cau: cau<1> PMID:8608920
- Cbl: Cbl<1> PMID:10918586
- cbt (cabut): cbt<EP2237E1> (dorsal) PMID:16198331; cbt<EP2237E28> (anterior) PMID:16198331
- cdi: cdi<07013> PMID:8978055
- Cdk4: Cdk4<05428> PMID:8978055; Cdk4<3> (germline clone, rescuable maternal effect) PMID:12586062
- Cf2 (Chorion factor 2): Cf2<s.hs> (non-rescuable maternal effect) PMID:11389437
- cgd (congested): cgd<EH464> PMID:8608920; cgd<EH153> PMID:8608920
- cha: cha<HB> (maternal effect) PMID:2492966
- Chi: Chi<e5.5> (germline clone) PMID:9334334
- chic (chickadee): chic<221> (dorsal) PMID:11703947
- ci: ci<Ce-2> PMID:11076770; ci<94> PMID:11076770; ci<94> PMID:11784100; 11 more
- cic: cic<fet-U6> (somatic clone) PMID:11714680; cic<1> PMID:17255944; cic<1> PMID:16753285
- Cka: Cka<05836> (dorsal, germline clone, rescuable maternal effect) PMID:11865058; Cka<05836> PMID:8978055; Cka<05836> (dorsal) PMID:9549054
- Cks30A: Cks30A<HG24> PMID:2492966
- cmet: cmet<04431> (maternal effect) PMID:8978055
- cno: cno<R2> PMID:19596848; cno<3> (dorsal) PMID:9858699; cno<2> (embryonic stage) PMID:17846121
- cora: cora<5> PMID:11560899; cora<5> PMID:9843584; cora<3> PMID:9843584; 20 more
- cos (costa): cos<5> (germline clone) PMID:3596008; cos<1> (germline clone) PMID:3596008; cos<2> (germline clone) PMID:3596008
- Cpsf160: Cpsf160<V> PMID:9604891
- crb: crb<07207> (ventral) PMID:8978055; crb<D88-1> PMID:8698810; crb<11A22> PMID:12510193; 2 more
- crib: crib<PA> (maternal effect) PMID:2492966; crib<RS> (maternal effect) PMID:2492966; crib<HD> (maternal effect) PMID:2492966
- csw: csw<7> (germline clone) PMID:8948575; csw<6> (germline clone) PMID:8948575; csw<13-87> (germline clone) PMID:8948575; 2 more
- cta: cta<1> (maternal effect) PMID:2492966; cta<2> (maternal effect) PMID:2492966; cta<3> (maternal effect) PMID:2492966; 4 more
- CtBP: CtBP<03463> (maternal effect, ventral) PMID:8978055; CtBP<03463> (germline clone, maternal effect, ventral) PMID:9524128
- cv-c: cv-c<7> (dorsal) PMID:15843408; cv-c<M62> (dorsal) PMID:15843408
- cype: cype<1R4.5> PMID:11514451; cype<03771> PMID:11514451; cype<1R7.1> PMID:11514451; 4 more
- dally: dally<06464> PMID:10421371; dally<ΔP-527> PMID:10421371
- Delta: Delta<unspecified> (ventral); Delta<K2R-NEQN2A-HA> (embryonic stage) PMID:37974242; Delta<NEQN2A-HA> (embryonic stage) PMID:37974242; 1 more
- dia: dia<5> (germline clone) PMID:10751177
- dib: dib<unspecified>
- disp: disp<S037707> (ventral) PMID:10619433; disp<S037707> (germline clone) PMID:16396912; disp<S037707> (germline clone, maternal effect) PMID:12586063
- dl: dl<1> PMID:9712906; dl<15> PMID:10197979; dl<1> PMID:10393112; 10 more
- dlg1: dlg1<14> PMID:17698923
- dlp: dlp<A187> PMID:20501592; dlp<MH20> PMID:15647318
- Doa (Darkener of apricot): Doa<2C> (non-rescuable maternal effect)
- Dok: Dok<PG155> (dorsal, germline clone, rescuable maternal effect) PMID:16339186
- dop: dop<1> (maternal effect) PMID:1497881; dop<1> PMID:16934003
- Dp: Dp<49Fk-1> (germline clone) PMID:10887081
- dpp: dpp<H46> PMID:10393112; dpp<H46> PMID:12435587; dpp<H61> PMID:22745309; 4 more
- drg: drg<1> PMID:2492966
- drk: drk<10626> PMID:8978055
- dsh: dsh<3> (germline clone) PMID:8887313; dsh<7> (dorsal, germline clone) PMID:3803719; dsh<8> (dorsal, germline clone) PMID:3803719; 6 more
- Dsp1: Dsp1<1> PMID:9883584
- dsx: dsx<hs.PM> PMID:8416836
- Duox: Duox<unspecified> PMID:30926832
- E(br)24: E(br)24<Ebr24> (anterior) PMID:14668390
- E(br)65: E(br)65<Ebr65> (anterior) PMID:14668390
- ea: ea<4> PMID:16399077; ea<D4> (maternal effect) PMID:2107028; ea<12> (maternal effect, heat sensitive) PMID:2107028; 16 more
- eca: eca<1> (dorsal, germline clone) PMID:15327786; eca<2> (dorsal, germline clone) PMID:15327786
- ecd: ecd<1> PMID:12958367
- EcR (Ecdysone receptor): EcR<GAL4::LBD.hs> PMID:12958367
- ed: ed<lF20> (germline clone) PMID:14623820
- Egfr: Egfr<unspecified> (ventral); Egfr<f3> (ventral) PMID:9106165; Egfr<top-101> PMID:1425358; 7 more
- eIF4A: eIF4A<YE9> PMID:15972466
- en: en<C> PMID:8812058; en<58> PMID:9108369; en<hs.PH> PMID:12506004; 1 more
- ena (enabled): ena<23> (maternal effect) PMID:17507404; ena<210> (maternal effect) PMID:17507404; ena<210> PMID:17507404; 1 more
- enc: enc<R17> (maternal effect) PMID:9428416
- eor: eor<1> (germline clone) PMID:2499512
- erratic: erratic<1> (maternal effect) PMID:2492966
- esc: esc<6> PMID:15031712
- eve: eve<hs.PS> (heat sensitive) PMID:11245576; eve<58-11> PMID:11311169; eve<2R-226-8>; 6 more
- exu: exu<1> (anterior) PMID:2492966; exu<3> (anterior, maternal effect) PMID:2492966; exu<4> (anterior, maternal effect) PMID:2492966; 1 more
- fand: fand<unspecified>
- foi: foi<O1-41> (germline clone) PMID:15464587
- fray: fray<07551> (maternal effect) PMID:8978055; fray<07551> PMID:9549054
- frc: frc<00073> PMID:16049108; frc<R29> (germline clone) PMID:11533661
- frh: frh<4> PMID:2492966; frh<3> PMID:2492966; frh<6> PMID:2492966
- fs(1)h: fs(1)h<PE> PMID:18264999; fs(1)h<PA> PMID:18264999; fs(1)h<rnc> PMID:18264999
- fs(2)51Fb: fs(2)51Fb<QL46> (maternal effect) PMID:2492966
- Fs(3)Kel: Fs(3)Kel<1> (maternal effect) PMID:2499514
- Fs(3)Pil (Female sterile (3) Pilis): Fs(3)Pil<1> (maternal effect) PMID:2499514
- Fs(3)Tev (Female sterile (3) Tevel): Fs(3)Tev<1> (maternal effect) PMID:2499514
- ftz: ftz<VP16.hs> PMID:10851140; ftz<13> PMID:15280214; ftz<1> PMID:11245576; 3 more
- ftz-f1: ftz-f1<ex7> PMID:11592991
- Galphao: Gαo<hs.PK> PMID:15652486; Gαo<GTP.hs> PMID:15652486
- gammaCOP: γCOP<8> PMID:18802472; γCOP<10> PMID:18802472; γCOP<6> PMID:18802472; 1 more
- garz: garz<Δ137> PMID:22302994
- Gbeta13F: Gβ13F<Δ1-96A> (germline clone, posterior) PMID:11672526; Gβ13F<Δ1-96A> (anterior, germline clone) PMID:11672526
- gd: gd<7> (dorsal) PMID:10922064
- gek: gek<09373> (maternal effect) PMID:8978055
- Gfat1: Gfat1<zep-LP13> (embryonic stage) PMID:35159258; Gfat1<zep-LP13> PMID:12019232; Gfat1<I400-8> (embryonic stage) PMID:35159258
- Girdin: Girdin<unspecified> (germline clone) PMID:25968313; Girdin<2> (germline clone) PMID:25968313; Girdin<1> (germline clone) PMID:25968313; 1 more
- gl(2L)210-31: gl(2L)210-31<2L-210-31> (germline clone, maternal effect)
- gl(2L)260-24: gl(2L)260-24<2L-260-24> (germline clone, maternal effect)
- gl(2L)386-2: gl(2L)386-2<2L-386-2> (germline clone, maternal effect)
- Gli: Gli<unspecified> PMID:12782681
- gny: gny<f04215> (germline clone) PMID:21199819
- Gprk2: Gprk2<06936> (dorsal) PMID:9217001; Gprk2<06936> (ventral) PMID:9217001
- grh: grh<B37> PMID:1909284; grh<IM> PMID:12019232; grh<hs.PA> (dorsal, heat sensitive) PMID:8248145
- gro (groucho): gro<E48> (germline clone, maternal effect) PMID:16762837; gro<MB36> (maternal effect) PMID:18034187; gro<MB19> (germline clone, maternal effect) PMID:16762837; 5 more
- gsu: gsu<unspecified> (germline clone, maternal effect) PMID:15166158; gsu<2R-6-30> (germline clone, maternal effect); gsu<2R-256-15> (germline clone, maternal effect)
- gt: gt<X11> PMID:18493063; gt<X11> PMID:10866651; gt<hs.PK> PMID:1893878; 1 more
- Gug: Gug<unspecified> (germline clone) PMID:11792320; Gug<35> (rescuable maternal effect, ventral) PMID:11874908
- Hakai: Hakai<1> (germline clone) PMID:19682089
- hb: hb<12> PMID:8199047; hb<4> PMID:8199047
- hep: hep<1> (dorsal, rescuable maternal effect) PMID:11703947; hep<1> (dorsal, rescuable maternal effect) PMID:8521475; hep<1> (dorsal) PMID:9472024; 1 more
- hh: hh<AC> (germline clone) PMID:15464587; hh<4> (dorsal) PMID:8313468; hh<hs.PI> (dorsal) PMID:8313468; 21 more
- Hira: Hira<185b> (maternal effect) PMID:10837127
- Hmgcr: Hmgcr<01152> PMID:8978055; Hmgcr<26.31>; Hmgcr<11.57>; 1 more
- Hmgs: Hmgs<06214> (maternal effect) PMID:8978055
- how: how<e44> (posterior) PMID:9118803; how<T90> (dorsal) PMID:9755209; how<T1> (dorsal) PMID:9755209
- hry: hry<unspecified>; hry<hs.P2> PMID:3664640; hry<i22> PMID:3955654; 4 more
- Hsc70-4: Hsc70-4<03550> (maternal effect) PMID:8978055
- hth: hth<Meis1-P2> PMID:12506004; hth<Meis1-P2> PMID:16778079; hth<Exel6158> PMID:24075905
- if: if<B4> (dorsal) PMID:7789263; if<k27e> (dorsal) PMID:7789263
- IKKepsilon: IKKε<1> (germline clone) PMID:16540511; IKKε<alice> (germline clone) PMID:16540511
- InR: InR<232> PMID:7628438; InR<31> PMID:7628438; InR<242> PMID:7628438; 1 more
- Inx2: Inx2<G0016> (rescuable maternal effect) PMID:15047872
- Jra: Jra<Asp.hs.sev> (heat sensitive) PMID:11825878
- kay: kay<1> PMID:18547166
- kkv: kkv<DP14> PMID:12019232; kkv<1> PMID:16431371; kkv<LX5> PMID:12019232; 4 more
- kni: kni<unspecified>
- knk (knickkopf): knk<1> PMID:12019232
- Kr: Kr<9> PMID:1893878; Kr<1> PMID:15280214
- krz: krz<S047819> PMID:20802461
- L: L<rev6-3> PMID:12163404
- l(1)10Ad: l(1)10Ad<24> (germline clone) PMID:2499512
- l(1)12P2: l(1)12P2<1> (germline clone) PMID:2499512
- l(1)5PP1: l(1)5PP1<1> (germline clone) PMID:2499512
- l(1)8PP9 (lethal (1) 8PP9): l(1)8PP9<1> (germline clone) PMID:2499512
- l(1)U93: l(1)U93<U93> PMID:11180803
- l(2)01482: l(2)01482<01482> PMID:8978055
- l(2)gl: l(2)gl<4> PMID:17698923; l(2)gl<4> (maternal effect) PMID:19737741
- l(2)IP85: l(2)IP85<1> PMID:28305337
- l(3)00281: l(3)00281<00281> (dorsal, maternal effect) PMID:8978055
- l(3)03719: l(3)03719<03719> (maternal effect) PMID:8978055
- l(3)04629: l(3)04629<04629> (maternal effect) PMID:8978055
- l(3)04837: l(3)04837<04837> (maternal effect) PMID:8978055
- l(3)05430: l(3)05430<05430> (maternal effect) PMID:8978055
- l(3)rQ303: l(3)rQ303<rQ303> PMID:8978055
- lgs: lgs<20F> (maternal effect) PMID:15208637; lgs<20F> PMID:15294866; lgs<17E> PMID:11955446
- lic: lic<G24> PMID:10364162; lic<H6> PMID:10364162
- lilli: lilli<XS575> (germline clone) PMID:11171404; lilli<00632> (maternal effect) PMID:8978055
- lncRNA:marge: lncRNA:marge<2> PMID:36150386; lncRNA:marge<1> PMID:36150386
- loco: loco<371> PMID:11731228
- luc: luc<RN> (maternal effect) PMID:2492966; luc<QG> (maternal effect) PMID:2492966; luc<QA> (maternal effect) PMID:2492966
- lwr: lwr<118> PMID:18794353
- Mad: Mad<12> (maternal effect) PMID:9502722; Mad<12> PMID:9502733; Mad<10> PMID:9502733; 1 more
- Manf: Manf<Δ96> (maternal effect) PMID:19164766
- mat(2)cell-B: mat(2)cell-B<1> (maternal effect) PMID:2492966
- mat(2)cell-C: mat(2)cell-C<1> (maternal effect) PMID:2492966
- mat(2)cell-D: mat(2)cell-D<1> (maternal effect) PMID:2492966
- mat(2)cell-E: mat(2)cell-E<1> (maternal effect) PMID:2492966
- mat(2)cell-F: mat(2)cell-F<1> (maternal effect) PMID:2492966
- mat(2)cell-G: mat(2)cell-G<1> (maternal effect) PMID:2492966
- mat(2)cell-I: mat(2)cell-I<1> PMID:2492966
- mat(2)cell-J: mat(2)cell-J<1> (maternal effect) PMID:2492966
- mat(2)cell-L: mat(2)cell-L<1> PMID:2492966
- mat(2)N (maternal lethal (2) Notchlike): mat(2)N<3> (maternal effect) PMID:2492966; mat(2)N<1> (maternal effect) PMID:2492966; mat(2)N<2> (maternal effect) PMID:2492966
- Mbs: Mbs<03802> PMID:12505998; Mbs<7-51> PMID:12505998
- Mcr (Macroglobulin complement-related): Mcr<1> (anterior) PMID:14668390; Mcr<1> (dorsal) PMID:14668390
- Med: Med<2> PMID:9502724; Med<14> PMID:9502722; Med<8> PMID:9502724; 4 more
- Mer (Merlin): Mer<ts1> (conditional ts) PMID:11171392
- Mes2: Mes2<KG02901> (germline clone) PMID:17029287; Mes2<KG02901> PMID:17029287
- mh: mh<1> (maternal effect) PMID:11237467
- mid: mid<3>
- misp: misp<1> (maternal effect) PMID:2492966
- mmy: mmy<IK63> PMID:21199819; mmy<Δ2016-3> PMID:16793242; mmy<J1201> PMID:16793242; 1 more
- Mo25: Mo25<00274> PMID:8978055; Mo25<00274> PMID:9549054
- Moe: Moe<PL54> (non-rescuable maternal effect) PMID:12360288; Moe<PL106> (non-rescuable maternal effect) PMID:12360288
- msn (misshapen): msn<172> (dorsal) PMID:9694801; msn<102> (dorsal) PMID:15596544; msn<102> (dorsal) PMID:9694801; 1 more
- mtg: mtg<1> PMID:19235718
- mxc (multi sex combs): mxc<M1> (dorsal) PMID:9691040
- mys: mys<11> (dorsal) PMID:8119134; mys<11> (dorsal) PMID:9435290
- N: N<l1N-ts1> PMID:9654016; N<55e11> PMID:9654016; N<60g11> (ventral) PMID:9286678
- nanos: nanos<L7> PMID:8518192
- ndl: ndl<1> PMID:7671306
- neb: neb<TE8> (germline clone) PMID:9398441; neb<TE2> (germline clone) PMID:9398441; neb<TE12> (germline clone) PMID:9398441; 1 more
- nej: nej<1> PMID:11854460
- nkd: nkd<42J1> PMID:10693810; nkd<5> PMID:10693810; nkd<2> PMID:10477304; 6 more
- nmo: nmo<adk1> (germline clone, maternal effect) PMID:12385750
- Notum: Notum<3> (rescuable maternal effect) PMID:15834138; Notum<I6> PMID:15834138; Notum<unspecified> PMID:12015973
- Npc1b (Niemann-Pick type C-1b): Npc1b<R9-28> (germline clone) PMID:2499512; Npc1b<151> PMID:2499511
- Nrx-IV (Neurexin IV): Nrx-IV<4304> (dorsal) PMID:9508778; Nrx-IV<46> (dorsal) PMID:9508778
- obst-A: obst-A<unspecified> PMID:22544743; obst-A<d03> PMID:22544743
- odd (odd skipped): odd<hs.PS> PMID:9806933
- opa: opa<1> PMID:8288124; opa<2> PMID:8288124
- oro (oroshigane): oro<1> PMID:9093856; oro<2> PMID:9093856
- osa: osa<308> (germline clone) PMID:9271118; osa<2> (germline clone) PMID:9895321; osa<1> (germline clone) PMID:9895321; 5 more
- ovo: ovo<D3> (maternal effect) PMID:10648246; ovo<unspecified> PMID:12915226; ovo<PL107> PMID:12915226; 1 more
- Pak: Pak<20> (germline clone) PMID:15581872
- pan: pan<3> PMID:20388731; pan<3> PMID:9707400; pan<2> (germline clone, rescuable maternal effect) PMID:12730381; 1 more
- Papss: Papss<2> (germline clone, somatic clone) PMID:17344226
- Patj (patj): Patj<Δ1> PMID:23128243
- pcs: pcs<gs> PMID:12091316
- pcx: pcx<1> (ventral)
- PDZ-GEF: PDZ-GEF<k13720> (embryonic stage) PMID:17846121
- peb: peb<EH704a> (dorsal) PMID:11509232; peb<EH704a> PMID:11509232; peb<308> (dorsal) PMID:11509232; 1 more
- phtm: phtm<16C> PMID:1551578; phtm<E7> (embryonic stage) PMID:38335295; phtm<EH320> PMID:1551578; 12 more
- pim: pim<IL>
- pio: pio<unspecified> PMID:15657084
- pip: pip<2> PMID:9827800; pip<1> (maternal effect) PMID:16049108; pip<1> PMID:9827800
- Pka-R1: Pka-R1<18304> (germline clone, maternal effect) PMID:14993189
- ple (pale): ple<1> PMID:3126282; ple<unspecified>
- pnr: pnr<VE13> (dorsal); pnr<VE12> (dorsal)
- pnt: pnt<Δ88> PMID:15084467; pnt<Δ88> (ventral) PMID:9106165; pnt<2> (ventral) PMID:9106165
- pnut: pnut<rN498> (germline clone) PMID:10982405
- por: por<PB16> (germline clone) PMID:10866835
- pot: pot<unspecified> PMID:9755209
- pratf: pratf<PD> (maternal effect) PMID:2492966
- prd: prd<unspecified>
- ptc: ptc<ptcII> (germline clone) PMID:11572781; ptc<16> PMID:11171398; ptc<9> PMID:7577671; 1 more
- Pu: Pu<rTR3> PMID:2500290; Pu<rPH30> PMID:2500290; Pu<rP30> PMID:2500290; 34 more
- puc: puc<A251.1F3> (dorsal) PMID:10903184; puc<E69> (dorsal) PMID:16888342; puc<A251.1F3> (maternal effect) PMID:16079158; 2 more
- put: put<10460> PMID:8978055; put<10460> (dorsal, heat sensitive) PMID:9504926; put<10460> (dorsal) PMID:8978055; 7 more
- pyd: pyd<C5> PMID:9858699
- pygo: pygo<S28> (maternal effect) PMID:15208637; pygo<S123> (maternal effect) PMID:15208637; pygo<F66> (maternal effect) PMID:12163411; 6 more
- quag: quag<05089> (maternal effect) PMID:8978055
- Rac1: Rac1<N17.hs> PMID:9885281
- Raf (Raf oncogene): Raf<11> (germline clone, rescuable maternal effect) PMID:7720074; Raf<11> PMID:11729151
- rags: rags<1> (maternal effect) PMID:2492966
- Rap1: Rap1<CD3> PMID:19596848; Rap1<CD5> (ventral) PMID:14504224; Rap1<CD5> (anterior) PMID:14504224
- Ras85D: Ras85D<Q13.hs> (dorsal) PMID:9885281; Ras85D<05703> PMID:8978043; Ras85D<e2F> PMID:8978043
- rasp: rasp<9B15> PMID:11861468; rasp<7F21> PMID:11861468; rasp<unspecified> (germline clone) PMID:11509241
- raw: raw<lex1> (ventral) PMID:10518507; raw<1> (ventral) PMID:10518507; raw<unspecified>; 6 more
- rho: rho<unspecified> PMID:15084467
- Rho1 (Rho1): Rho1<Ebr233> (anterior) PMID:14668390; Rho1<Ebr246> (anterior) PMID:14668390; Rho1<E3.10> (anterior, dorsal) PMID:10880486; 3 more
- RhoGAP68F: RhoGAP68F<EP3152> PMID:16609869; RhoGAP68F<EY05896> PMID:16609869; RhoGAP68F<EY05896> (maternal effect) PMID:16609869
- RhoGEF2: RhoGEF2<04291> (germline clone, ventral) PMID:15699213; RhoGEF2<04291> (germline clone, maternal effect, ventral) PMID:9436986
- rib (ribbon): rib<2> (dorsal) PMID:11532922; rib<2> PMID:11532922
- ric8a: ric8a<1> (maternal effect) PMID:16228011
- Rop: Rop<A3> PMID:7917291; Rop<G27> PMID:7917291
- rtv: rtv<11> PMID:15844167; rtv<11> PMID:12019232
- rubb: rubb<1> (maternal effect) PMID:2492966
- run: run<23> PMID:11526071; run<29> PMID:11526071
- S: S<Koj-R3> (maternal effect) PMID:10068471; S<Koj-R2> PMID:10068471; S<218> PMID:15084467; 4 more
- Sac1: Sac1<L2F> (dorsal) PMID:14588244; Sac1<BG02228> (dorsal) PMID:14588244; Sac1<2107> (dorsal) PMID:14588244; 1 more
- sad: sad<1>; sad<unspecified>
- Sar1: Sar1<28> PMID:20520821
- sax: sax<2> (maternal effect) PMID:2492966; sax<1> (maternal effect) PMID:2492966
- Sb: Sb<Ebr48> (anterior) PMID:14668390; Sb<Ebr623> (anterior) PMID:14668390
- sbe: sbe<3R-51-28> (germline clone, maternal effect) PMID:15166158; sbe<3R-51-28> (germline clone, maternal effect)
- scaf: scaf<11> PMID:20530545; scaf<27> PMID:20530545
- scb: scb<1>
- Scm: Scm<D1> PMID:15031712
- scra: scra<2> (maternal effect) PMID:2492966; scra<5> (maternal effect) PMID:2492966; scra<1> (maternal effect) PMID:2492966; 3 more
- scrib: scrib<unspecified> PMID:10688207
- sdt: sdt<1>; sdt<7D> PMID:11740560
- Sec23: Sec23<unspecified>; Sec23<9G> PMID:20520821; Sec23<CK> PMID:20520821
- Sec24CD: Sec24CD<unspecified>; Sec24CD<IP> PMID:20520821; Sec24CD<1> PMID:20520821
- Sec61alpha: Sec61α<Ebr165> (dorsal) PMID:14668390; Sec61α<1> PMID:20112345
- Sec61beta: Sec61β<14448> PMID:10564656; Sec61β<07214> PMID:10564656; Sec61β<k07836> PMID:10564656; 2 more
- serp: serp<e02821> PMID:16431371
- sev: sev<S11.Tag:MYC> PMID:9883586
- sfl: sfl<03844> PMID:16049108
- sgg: sgg<M11> (germline clone, rescuable maternal effect) PMID:12636921; sgg<M11> PMID:7577671; sgg<M11> PMID:9630748; 5 more
- sgl: sgl<08310> PMID:16049108; sgl<08310> PMID:9217004; sgl<08310> (dorsal) PMID:9217004; 1 more
- Shc: Shc<BG> (germline clone, maternal effect) PMID:10882065; Shc<111-40> (germline clone, maternal effect) PMID:10882065
- shd (shade): shd<1>; shd<unspecified>
- shg: shg<2> (lateral) PMID:8857539; shg<1> (lateral) PMID:8857539; shg<Δβ> (embryonic stage) PMID:28219947; 19 more
- shn: shn<2> PMID:7774017; shn<3> PMID:11025666; shn<1> PMID:7774017; 1 more
- shot: shot<HG25> PMID:9832556; shot<V104> (dorsal) PMID:9755209; shot<V167> (dorsal) PMID:9755209; 3 more
- sie: sie<3> (maternal effect) PMID:2492966; sie<2> (maternal effect) PMID:2492966; sie<1> (maternal effect) PMID:2492966
- slf: slf<unspecified>; slf<2L-199-7> PMID:30926832; slf<IJ83> PMID:30926832
- slip: slip<1> (maternal effect) PMID:2492966
- sll: sll<7E18> PMID:12853478; sll<7E18> (somatic clone) PMID:17344226
- slp1: slp1<unspecified>
- slpr: slpr<3P5> PMID:11825878; slpr<921> (rescuable maternal effect) PMID:11825878; slpr<3P5> (rescuable maternal effect) PMID:11825878; 3 more
- smo: smo<D16> (germline clone) PMID:8700230; smo<2> (germline clone) PMID:11572781; smo<3> (cold sensitive) PMID:8706127; 3 more
- Smurf: Smurf<15C> (rescuable maternal effect) PMID:11703946; Smurf<11R> (rescuable maternal effect) PMID:11703946
- sna: sna<a.cBa> PMID:3683556
- snk: snk<unspecified> (ventral)
- snsl (snustorr snarlik): snsl<unspecified> PMID:30926832
- sog: sog<P1> PMID:7958919; sog<Y506> PMID:22745309
- sotv: sotv<44> (germline clone, maternal effect) PMID:14998928
- SoxN: SoxN<GA1192> PMID:17267442; SoxN<GA1192> PMID:17611224; SoxN<NC14> PMID:17267442
- SPARC: SPARC<nm136> PMID:18445681
- spi: spi<s3547> PMID:8978055; spi<1> PMID:15084467
- spo: spo<unspecified>; spo<1> PMID:10976044
- Spt5: Spt5<W049> (maternal effect) PMID:15380072
- spz: spz<D1-RXD> (maternal effect, ventral) PMID:8124709; spz<D1-RPB10> (maternal effect, ventral) PMID:8124709; spz<D1-RPA19> (maternal effect, ventral) PMID:8124709; 16 more
- squ: squ<HK35> (maternal effect) PMID:2492966
- Src42A: Src42A<myri> PMID:16831834
- Src64B: Src64B<Δ540.hs.2sev> (heat sensitive) PMID:11014822
- sro: sro<unspecified> PMID:12676319; sro<1> PMID:20501590; sro<1> PMID:10976044; 2 more
- srp: srp<PL00779> PMID:12802016; srp<01549> PMID:8978055
- Sry-delta: Sry-δ<SF2> PMID:9858707
- ssh: ssh<01207> (maternal effect) PMID:8978055; ssh<01207> PMID:9549054
- Stat92E: Stat92E<06346> PMID:8978055
- stc: stc<3> (maternal effect) PMID:9683743
- stck: stck<18> (dorsal, germline clone) PMID:15596544; stck<3R-17> (dorsal, germline clone) PMID:15596544; stck<3R-17> (dorsal, germline clone)
- stg: stg<01235> PMID:8978055
- Su(H): Su(H)<8> (germline clone, ventral) PMID:7590238; Su(H)<2> (germ-line clone) PMID:7590238; Su(H)<2> (germline clone, ventral) PMID:7590238; 1 more
- Sumo: Sumo<04493> (germline clone) PMID:19529778
- sxc: sxc<7> (maternal effect) PMID:25468754
- Syx1A: Syx1A<Δ229> (maternal effect) PMID:8978057; Syx1A<284> PMID:8978057; Syx1A<H3-N> PMID:10433270; 5 more
- tai: tai<01351> (maternal effect) PMID:8978055
- tak: tak<V27> (dorsal) PMID:9755209; tak<V42> (dorsal) PMID:9755209
- Taldo: tal<pri-1> (embryonic stage) PMID:38335295
- TBC1D23: TBC1D23<KO> (maternal effect) PMID:31242864
- TER94: TER94<7-12> (germline clone) PMID:10656772
- tkv: tkv<6> PMID:8001784; tkv<5> PMID:8001784; tkv<8> (dorsal) PMID:9504926; 7 more
- Tl: Tl<3R-209-21> (germline clone, maternal effect); Tl<3> (dorsal) PMID:16782008; Tl<3> (maternal effect) PMID:20970335
- tor: tor<13D> PMID:1905816; tor<rv66> PMID:9374412; tor<13D> PMID:10882065; 12 more
- Traf4: Traf4<3> (rescuable maternal effect) PMID:21986496
- trh: trh<10512> PMID:8978055
- trk: trk<2> (maternal effect) PMID:2492966; trk<4> (maternal effect) PMID:2492966; trk<1> (maternal effect) PMID:2492966; 3 more
- trx: trx<B11> PMID:15378024; trx<E2> (somatic clone) PMID:15031712
- tsh: tsh<8> PMID:11076770; tsh<8> PMID:14973285
- ttv: ttv<02055> (germline clone, rescuable maternal effect) PMID:15056609; ttv<00681b> (germline clone, maternal effect) PMID:12586063; ttv<00681b> (germline clone) PMID:10549295
- tub: tub<R5.6> PMID:9405646; tub<ptubΔC205> PMID:9405646
- tum (tumbleweed): tum<DH15> PMID:15695356; tum<AR2> PMID:15695356
- tup: tup<E55> (dorsal) PMID:16259974; tup<1> (dorsal) PMID:16259974; tup<E115> (dorsal) PMID:16259974; 5 more
- tweek: tweek<1> PMID:27287809; tweek<2> PMID:27287809
- tyn: tyn<1> (late embryonic stage) PMID:30576352
- usp (ultraspiracle): usp<4> (germline clone) PMID:1330482
- verm: verm<KG07819> PMID:16431371
- Vha13: Vha13<05113> PMID:8978055
- vib: vib<j5A6> (maternal effect) PMID:8978055
- vls: vls<1> (maternal effect) PMID:2492966; vls<2> (maternal effect) PMID:2492966; vls<3> (maternal effect) PMID:2492966; 1 more
- vn: vn<ddd-4> (ventral) PMID:8824589
- wal: wal<02516> (maternal effect) PMID:8978055
- wb: wb<k00805> (dorsal) PMID:10189378; wb<k05612> (dorsal) PMID:10189378
- wbl: wbl<RP> (maternal effect) PMID:2492966
- wek: wek<RAR14> (germline clone, non-rescuable maternal effect, ventral) PMID:16782008; wek<EX14> (germline clone, non-rescuable maternal effect, ventral) PMID:16782008; wek<lor> (germline clone, non-rescuable maternal effect, ventral) PMID:16782008
- wg: wg<l-12> PMID:9428420; wg<l-12> PMID:15695356; wg<DE> (ventral) PMID:9806921; 39 more
- wls: wls<7E4> (germline clone, rescuable maternal effect) PMID:17108000
- wol: wol<2> PMID:21199819; wol<2> (germline clone) PMID:21199819; wol<2> (germline clone) PMID:18403407; 4 more
- wupA: wupA<24597> PMID:9872957; wupA<8384> PMID:9872957
- X-149-3: X-149-3<X-149-3> (germline clone, maternal effect)
- X-183-12: X-183-12<X-183-12> (germline clone, maternal effect)
- X-206-23: X-206-23<X-206-23> (germline clone, maternal effect)
- X-86-9: X-86-9<X-86-9> (germline clone, maternal effect)
- yrt: yrt<75> (germline clone) PMID:16950127
- zip: zip<02957> (dorsal) PMID:8978055; zip<1> PMID:20392741
- zld: zld<G0353> PMID:16525017
